# MyD88-dependent toll-like receptor signaling pathway

Organism: Mus musculus
Source: Gene Ontology annotations
Aspect: biological process
Evidence codes: IBA biological aspect of ancestor; IDA direct assay; IEA electronic annotation; IGI genetic interaction; IMP mutant phenotype; IPI physical interaction; ISO sequence orthology

A toll-like receptor signaling pathway in which the MyD88 adaptor molecule mediates transduction of the signal. Toll-like receptors directly bind pattern motifs from a variety of microbial sources to initiate an innate immune response.

Genes annotated directly (9):
- Tnip1 (TNFAIP3 interacting protein 1): involved in, IDA PMID:22011580
- Hspd1 (heat shock protein 1 (chaperonin)): involved in, IEA; ISO
- Tlr2 (toll-like receptor 2): acts upstream of or within, IGI with Myd88 (occurs in macrophage) PMID:12719478
- Tlr9 (toll-like receptor 9): involved in, IPI with Myd88 PMID:18820679
- Tlr4 (toll-like receptor 4): involved in, IGI with Tlr6 (occurs in macrophage; positively regulates leukocyte activation involved in inflammatory response; part of cellular response to low-density lipoprotein particle stimulus) PMID:20037584; IBA; IEA; ISO
- Reg3g (regenerating islet-derived 3 gamma): involved in, IMP PMID:17635956
- Tlr13 (toll-like receptor 13): acts upstream of or within, IGI with Myd88 (occurs in fibroblast) PMID:21131352
- Tlr6 (toll-like receptor 6): involved in, IGI with Tlr4 (occurs in macrophage; positively regulates leukocyte activation involved in inflammatory response; part of cellular response to low-density lipoprotein particle stimulus) PMID:20037584; IEA; ISO
- Myd88 (myeloid differentiation primary response gene 88): acts upstream of or within, IGI with Tlr2 (occurs in macrophage) PMID:12719478; IMP (occurs in macrophage) PMID:12872135; IMP (occurs in macrophage) PMID:14764662 | involved in, IEA

Further genes annotated to more specific terms (1):
Lrrfip2

Identifier: GO:0002755
Synonyms: MyD88-dependent TLR signaling pathway; MyD88-dependent toll-like receptor signalling pathway
Parent terms: is a toll-like receptor signaling pathway
Child terms with annotated genes: MyD88-dependent toll-like receptor 4 signaling pathway (1)
